modulation of chemical synaptic transmission
Rattus norvegicus, Gene Ontology annotations

Any process that modulates the frequency or amplitude of synaptic transmission, the process of communication from a neuron to a target (neuron, muscle, or secretory cell) across a synapse. Amplitude, in this case, refers to the change in postsynaptic membrane potential due to a single instance of synaptic transmission.

Identifier: GO:0050804
Synonyms: regulation of chemical synaptic transmission; regulation of synaptic transmission
Parent terms: is a regulation of trans-synaptic signaling
Regulates: regulates chemical synaptic transmission
Child terms with annotated genes: regulation of synaptic transmission, cholinergic (20); regulation of synaptic transmission, dopaminergic (11); regulation of synaptic transmission, GABAergic (51); regulation of neurotransmitter secretion (128); regulation of synaptic plasticity (399); negative regulation of synaptic transmission (64); positive regulation of synaptic transmission (294); regulation of synaptic transmission, glutamatergic (94); rhythmic synaptic transmission (7); regulation of synaptic activity (4); regulation of synaptic transmission, glycinergic (2); modulation of excitatory postsynaptic potential (73); regulation of modification of synapse structure, modulating synaptic transmission (2); postsynaptic modulation of chemical synaptic transmission (43); presynaptic modulation of chemical synaptic transmission (60); regulation of translation at synapse, modulating synaptic transmission (9); trans-synaptic signaling, modulating synaptic transmission (22); regulation of spontaneous synaptic transmission (7); regulation of trans-synaptic signaling by BDNF, modulating synaptic transmission (2); regulation of trans-synaptic signaling by endocannabinoid, modulating synaptic transmission (4); regulation of neuromuscular synaptic transmission (3)
Aspect: biological process
Further genes annotated only to more specific terms: 624
Evidence codes: EXP inferred from experiment; IBA biological aspect of ancestor; IDA direct assay; IEA electronic annotation; IMP mutant phenotype; ISO sequence orthology; ISS sequence or structural similarity; TAS traceable author statement

Genes annotated directly (39):
- Gria1 (glutamate ionotropic receptor AMPA type subunit 1): involved in, IDA PMID:11348590; IBA
- Vgf (VGF nerve growth factor inducible): involved in, EXP (occurs in glutamatergic synapse; occurs in hippocampal formation) PMID:14645472; IDA (occurs in glutamatergic synapse; occurs in hippocampal formation) PMID:14645472
- Nlgn2 (neuroligin 2): acts upstream of or within, ISO | involved in, ISS
- Grik2 (glutamate ionotropic receptor kainate type subunit 2): involved in, IBA; IEA; ISO
- L1cam (L1 cell adhesion molecule): involved in, EXP (occurs in Schaffer collateral - CA1 synapse) PMID:7997264; IDA (occurs in Schaffer collateral - CA1 synapse) PMID:7997264
- Grm3 (glutamate metabotropic receptor 3): involved in, IDA PMID:12694929
- Nlgn3 (neuroligin 3): acts upstream of or within, ISO | involved in, ISS; IBA
- Wnk1 (WNK lysine deficient protein kinase 1): involved in, EXP (occurs in GABA-ergic synapse; occurs in hippocampal formation) PMID:26126716; IDA (occurs in GABA-ergic synapse; occurs in hippocampal formation) PMID:26126716; IMP (occurs in GABA-ergic synapse; occurs in hippocampal formation) PMID:26126716
- Ppp3ca (protein phosphatase 3 catalytic subunit alpha): acts upstream of or within, ISO | involved in, ISS; ISO
- Hnrnpk (heterogeneous nuclear ribonucleoprotein K): involved in, IDA (occurs in glutamatergic synapse; occurs in hippocampal formation) PMID:24990929; IMP (occurs in glutamatergic synapse; occurs in hippocampal formation) PMID:24990929
- Hcn4 (hyperpolarization activated cyclic nucleotide-gated potassium channel 4): involved in, TAS PMID:12786975
- Cfl1 (cofilin 1): involved in, EXP (occurs in glutamatergic synapse; occurs in hippocampal formation) PMID:16025109; IDA (occurs in glutamatergic synapse; occurs in hippocampal formation) PMID:16025109
- Iqsec2 (IQ motif and Sec7 domain ArfGEF 2): involved in, IBA; IEA; ISO
- Ntf3 (neurotrophin 3): involved in, IDA PMID:14507970; IBA
- Trpc1 (transient receptor potential cation channel, subfamily C, member 1): involved in, IDA (occurs in hippocampal formation) PMID:31996247; IMP (occurs in hippocampal formation) PMID:31996247
- Pde4a (phosphodiesterase 4A): involved in, IDA (occurs in Schaffer collateral - CA1 synapse) PMID:27559174; IMP (occurs in Schaffer collateral - CA1 synapse) PMID:27559174
- Chmp2b (charged multivesicular body protein 2B): involved in, IDA (occurs in glutamatergic synapse; occurs in hippocampal formation) PMID:25698751; IMP (occurs in glutamatergic synapse; occurs in hippocampal formation) PMID:25698751
- Jak2 (Janus kinase 2): involved in, IDA (occurs in glutamatergic synapse; occurs in hippocampal formation) PMID:22284190; IMP (occurs in glutamatergic synapse; occurs in hippocampal formation) PMID:22284190
- Ror2 (receptor tyrosine kinase-like orphan receptor 2): involved in, IDA (occurs in glutamatergic synapse; occurs in hippocampal formation) PMID:26311509; IMP (occurs in glutamatergic synapse; occurs in hippocampal formation) PMID:26311509
- Synpr (synaptoporin): involved in, IDA (occurs in hippocampal mossy fiber to CA3 synapse) PMID:23312519; IMP (occurs in hippocampal mossy fiber to CA3 synapse) PMID:23312519
- Nlgn1 (neuroligin 1): acts upstream of or within, ISO | involved in, IMP (occurs in hippocampal formation) PMID:25428619
- Dlgap1 (DLG associated protein 1): involved in, IDA (occurs in glutamatergic synapse; occurs in hippocampal formation) PMID:22328512; IMP (occurs in glutamatergic synapse; occurs in hippocampal formation) PMID:22328512; IBA
- Bsn (bassoon (presynaptic cytomatrix protein)): involved in, IDA PMID:21700703
- Nptn (neuroplastin): acts upstream of or within, ISO | involved in, IEA
- Tnr (tenascin R): acts upstream of or within, ISO | involved in, ISO
- Abr (ABR activator of RhoGEF and GTPase): involved in, ISS; IBA; ISO
- Ncam1 (neural cell adhesion molecule 1): involved in, IDA (occurs in Schaffer collateral - CA1 synapse) PMID:7997264; IMP (occurs in Schaffer collateral - CA1 synapse) PMID:7997264
- Stat3 (signal transducer and activator of transcription 3): involved in, EXP (occurs in Schaffer collateral - CA1 synapse) PMID:22284190; EXP (occurs in glutamatergic synapse; occurs in hippocampal formation) PMID:22284190; IDA (occurs in Schaffer collateral - CA1 synapse) PMID:22284190; IDA (occurs in glutamatergic synapse; occurs in hippocampal formation) PMID:22284190; 2 more
- Bcr (BCR activator of RhoGEF and GTPase): involved in, ISS; IBA; ISO
- Btbd9 (BTB domain containing 9): involved in, IBA; IEA; ISO
- Arc (activity-regulated cytoskeleton-associated protein): involved in, IDA (occurs in hippocampal formation) PMID:17898216; IMP (occurs in hippocampal formation) PMID:17898216; IEA; ISS; 1 more
- Prkn (parkin RBR E3 ubiquitin protein ligase): acts upstream of or within, ISO | involved in, IBA; IEA
- Trio (trio Rho guanine nucleotide exchange factor): involved in, IDA (occurs in Schaffer collateral - CA1 synapse) PMID:26858404; IMP (occurs in Schaffer collateral - CA1 synapse) PMID:26858404
- Cdh2 (cadherin 2): involved in, EXP (occurs in glutamatergic synapse; occurs in hippocampal formation) PMID:9655504; IDA (occurs in glutamatergic synapse; occurs in hippocampal formation) PMID:9655504
- Pxk (PX domain containing serine/threonine kinase like): involved in, ISS; IBA; IEA; ISO
- Pcdh8 (protocadherin 8): involved in, EXP (occurs in Schaffer collateral - CA1 synapse) PMID:10383464; IDA (occurs in Schaffer collateral - CA1 synapse) PMID:10383464
- Wnt5a (Wnt family member 5A): involved in, EXP (occurs in Schaffer collateral - CA1 synapse) PMID:26311509; EXP (occurs in glutamatergic synapse; occurs in hippocampal formation) PMID:26311509; IDA (occurs in Schaffer collateral - CA1 synapse) PMID:26311509; IDA (occurs in glutamatergic synapse; occurs in hippocampal formation) PMID:26311509
- Stau1 (staufen double-stranded RNA binding protein 1): involved in, IDA (occurs in glutamatergic synapse; occurs in hippocampal formation) PMID:21635779; IMP (occurs in glutamatergic synapse; occurs in hippocampal formation) PMID:21635779
- Gria4 (glutamate ionotropic receptor AMPA type subunit 4): involved in, IMP PMID:11036266; IBA

Genes annotated directly: involved in, ISO (55):
Adcy1, Adcy8, Akap12, Akap7, Baiap2, Baiap3, Cacna1a, Cacna1b, Camkv, Cdkl5, Chrna7, Cntnap4, Cx3cr1, Dgkb, Dnm1, Glra2, Gper1, Grin2a, Grin2c, Grm5, Igsf8, Itgb1, Kcnn2, Lrfn2, Lrp8,
Mapk3, Mapk8, Mapk9, Met, Myo5b, Ncan, Nrg3, Ntng1, Ntng2, P2rx3, Pacsin2, Pfn1, Plcg1, Plppr4, Prkar2a, Ptn, Ptpra, Ptprd, Ptprs, Reln, Rps6kb1, Rtn4, Shank3, Slc6a6, Stx3,
Syngap1, Syp, Tubb2b, Ube2i, Ube3a

Genes annotated directly: involved in, IEA; ISO (19):
- Pafah1b1 (platelet-activating factor acetylhydrolase 1b, regulatory subunit 1)
- Bace1 (beta-secretase 1)
- Prkar1b (protein kinase cAMP-dependent type I regulatory subunit beta)
- Syngr1 (synaptogyrin 1)
- Epha7 (Eph receptor A7)
- Fyn (FYN proto-oncogene, Src family tyrosine kinase)
- Wnt3a (Wnt family member 3A)
- Prkar2b (protein kinase cAMP-dependent type II regulatory subunit beta)
- Gnai2 (G protein subunit alpha i2)
- Shank1 (SH3 and multiple ankyrin repeat domains 1)
- Dgke (diacylglycerol kinase epsilon)
- Rgs14 (regulator of G-protein signaling 14)
- Arhgap44 (Rho GTPase activating protein 44)
- Cdh11 (cadherin 11)
- Vps35 (VPS35 retromer complex component)
- Pfn2 (profilin 2)
- Ephb1 (Eph receptor B1)
- Gabrr1 (gamma-aminobutyric acid type A receptor subunit rho 1)
- Eif4ebp2 (eukaryotic translation initiation factor 4E binding protein 2)

Genes annotated directly: involved in, IBA (19):
Bdnf, Cplx1, Cplx2, Cplx3, Cplx4, Dlgap4, Gria2, Gria3, Grid1, Grid2, Grik1, Grik3, Grik4, Grik5, Grin3a, Grin3b, Ngf, Ntf4, Nxph3

Genes annotated directly: acts upstream of or within, ISO (6):
Cspg5, Drd2, Pate4b, Prkaca, Slc4a8, Slc7a11

Genes annotated directly: involved in, IBA; ISO (7):
Arrb2, Dlgap2, Dlgap3, Lrrc4, Lrrc4c, Nxph1, Nxph4

Genes annotated directly: involved in, IEA (6):
- AABR07001519.1
- Lrrk2 (leucine-rich repeat kinase 2)
- Tnf (tumor necrosis factor)
- Unc13a (unc-13 homolog A)
- Unc13b (unc-13 homolog B)
- Unc13c (unc-13 homolog C)
